Organism: Homo sapiens
Source: Harmonizome dataset DISEASES Curated Gene-Disease Association Evidence Scores
Set type: disease
Association: gene-disease associations by integrating evidence from manual literature curation
Measurement: association by literature curation

Genes (15):
- CD151 (CD151 molecule (Raph blood group))
- COL17A1 (collagen type XVII alpha 1 chain)
- COL7A1 (collagen type VII alpha 1 chain)
- DSP (desmoplakin)
- DST (dystonin)
- EXPH5 (exophilin 5)
- ITGA3 (integrin subunit alpha 3)
- ITGA6 (integrin subunit alpha 6)
- ITGB4 (integrin subunit beta 4)
- KRT14 (keratin 14)
- KRT5 (keratin 5)
- LAMA3 (laminin subunit alpha 3)
- LAMB3 (laminin subunit beta 3)
- LAMC2 (laminin subunit gamma 2)
- PLEC (plectin)

Gene list: epidermolysis bullosa
